Dysgraphia
Homo sapiens, DisGeNET, all sources

UMLS: C0234144
Class: Mental or Behavioral Dysfunction

Score 0.1 to 0.3 (43):
- APP (amyloid beta precursor protein)
- BMPR1A (bone morphogenetic protein receptor type 1A)
- ELN (elastin)
- FGF14 (fibroblast growth factor 14)
- GRN (granulin precursor)
- MSH6 (mutS homolog 6)
- GTF2I (general transcription factor IIi)
- KCNQ2 (potassium voltage-gated channel subfamily Q member 2)
- KRAS (KRas proto-oncogene, GTPase)
- LIMK1 (LIM domain kinase 1)
- EPCAM (epithelial cell adhesion molecule)
- MAPT (microtubule associated protein tau)
- MLH1 (mutL homolog 1)
- MSH2 (mutS homolog 2)
- NF2 (NF2, moesin-ezrin-radixin like (MERLIN) tumor suppressor)
- PIK3CA (phosphatidylinositol-4,5-bisphosphate 3-kinase catalytic subunit alpha)
- PMS1 (PMS1 homolog 1, mismatch repair system component)
- PMS2 (PMS1 homolog 2, mismatch repair system component)
- PSEN1 (presenilin 1)
- PSEN2 (presenilin 2)
- RFC2 (replication factor C subunit 2)
- RPS20 (ribosomal protein S20)
- SORL1 (sortilin related receptor 1)
- TGFBR2 (transforming growth factor beta receptor 2)
- VCP (valosin containing protein)
- CLIP2 (CAP-Gly domain containing linker protein 2)
- SQSTM1 (sequestosome 1)
- BAZ1B (bromodomain adjacent to zinc finger domain 1B)
- GTF2IRD1 (GTF2I repeat domain containing 1)
- KMT2B (lysine methyltransferase 2B)
- ABCA7 (ATP binding cassette subfamily A member 7)
- TOMM40 (translocase of outer mitochondrial membrane 40)
- FAN1 (FANCD2 and FANCI associated nuclease 1)
- VPS13A (vacuolar protein sorting 13 homolog A)
- CHMP2B (charged multivesicular body protein 2B)
- TBL2 (transducin beta like 2)
- MLH3 (mutL homolog 3)
- SPG21 (SPG21 abhydrolase domain containing, maspardin)
- TREM2 (triggering receptor expressed on myeloid cells 2)
- TMEM106B (transmembrane protein 106B)
- SEMA4A (semaphorin 4A)
- C9orf72 (C9orf72-SMCR8 complex subunit)
- TMEM240 (transmembrane protein 240)
